Organism: Homo sapiens
Source: Gene Ontology annotations
Aspect: biological process
Evidence codes: IDA direct assay; IEA electronic annotation; NAS non-traceable author statement; TAS traceable author statement

Genes annotated directly (3):
- COMMD1: involved in, IDA PMID:14685266; IEA
- CUTC: involved in, NAS PMID:16182249
- XIAP (X-linked inhibitor of apoptosis): involved in, TAS PMID:17382285

Further genes annotated to more specific terms (14):
ABCB6, ANKRD9, APP, ARF1, ATOX1, ATP7A, ATP7B, CCDC22, COX19, CP, MT2A, PRNP, SCO1, SCO2

GO term: copper ion homeostasis
Any process involved in the maintenance of an internal steady state of copper ions within an organism or cell.
Identifier: GO:0055070
Parent terms: is a monoatomic cation homeostasis; is a inorganic ion homeostasis
Child terms with annotated genes: intracellular copper ion homeostasis (14)
